# tryptophan-tRNA ligase activity

Organism: Candida albicans SC5314
Source: Gene Ontology annotations
Aspect: molecular function
Evidence codes: IBA biological aspect of ancestor

Catalysis of the reaction: ATP + L-tryptophan + tRNA(Trp) = AMP + diphosphate + L-tryptophanyl-tRNA(Trp).

Genes annotated directly (2):
- WRS1 (tryptophan--tRNA ligase): enables, IBA
- MSW1 (tryptophan--tRNA ligase): enables, IBA

Identifier: GO:0004830
Synonyms: tryptophanyl-tRNA synthetase activity
Parent terms: is a aminoacyl-tRNA ligase activity
